Organism: Homo sapiens
Source: Rat Genome Database disease ontology annotations
Evidence codes: IAGP association of genotype and phenotype; ISS sequence or structural similarity

Genes annotated directly (1):
- MSRB3 (methionine sulfoxide reductase B3): IAGP from ClinVar; IAGP from OMIM; IAGP from ClinVar PMID:24033266; 4 more

Disease: autosomal recessive nonsyndromic deafness 74
An autosomal recessive nonsyndromic deafness that has material basis in mutation in the MSRB3 gene on chromosome 12q14.
Identifier: DOID:0110523
Synonyms: autosomal recessive deafness 74; AUTOSOMAL RECESSIVE NONSYNDROMIC HEARING LOSS 74; DFNB74; MSRB3-RELATED CONDITION
Parent terms: is a autosomal recessive nonsyndromic deafness
